Organism: Homo sapiens
Source: Probes & Drugs

Targets (7):
- CYP3A4 (cytochrome P450 family 3 subfamily A member 4): biochemical pActivity 5.45
- MAPT (microtubule associated protein tau): biochemical pActivity 5.35
- HPGD (15-hydroxyprostaglandin dehydrogenase): biochemical pActivity 4.4
- KDM4E (lysine demethylase 4E): biochemical pActivity 5.15
- ALDH1A1 (aldehyde dehydrogenase 1 family member A1): biochemical pActivity 4.4
- CYP2C9 (cytochrome P450 family 2 subfamily C member 9): biochemical pActivity 5.2
- CYP1A2 (cytochrome P450 family 1 subfamily A member 2): biochemical pActivity 5.4

Compound: PD227510
